GO term: negative regulation of mitotic metaphase/anaphase transition
Species: Danio rerio
Database: Gene Ontology annotations
Description: Any process that stops, prevents, or reduces the frequency, rate or extent of the cell cycle process in which a cell progresses from metaphase to anaphase during mitosis, triggered by the activation of the anaphase promoting complex by Cdc20/Sleepy homolog which results in the degradation of Securin.
Identifier: GO:0045841
Synonyms: down regulation of mitotic metaphase/anaphase transition; down-regulation of mitotic metaphase/anaphase transition; downregulation of mitotic metaphase/anaphase transition
Parent terms: is a regulation of mitotic metaphase/anaphase transition; is a negative regulation of mitotic nuclear division; is a negative regulation of mitotic cell cycle phase transition; is a negative regulation of metaphase/anaphase transition of cell cycle; is a negative regulation of mitotic sister chromatid separation
Regulates: negatively regulates metaphase/anaphase transition of mitotic cell cycle
Child terms with annotated genes: mitotic spindle assembly checkpoint signaling (10)
Aspect: biological process
Evidence codes: IBA biological aspect of ancestor

Genes annotated directly (1):
- fbxo5 (F-box protein 5): involved in, IBA

Further genes annotated to more specific terms (10):
- bub1 (BUB1 mitotic checkpoint serine/threonine kinase)
- bub1ba (BUB1 mitotic checkpoint serine/threonine kinase Ba)
- bub1bb (BUB1 mitotic checkpoint serine/threonine kinase Bb)
- kntc1 (kinetochore associated 1)
- spdl1 (spindle apparatus coiled-coil protein 1)
- tex14 (testis expressed 14, intercellular bridge forming factor)
- ttk (ttk protein kinase)
- znf207a (zinc finger protein 207, a)
- znf207b (zinc finger protein 207, b)
- zwilch (zwilch kinetochore protein)
